Organism: Sus scrofa
Source: Gene Ontology annotations
Aspect: biological process
Evidence codes: IBA biological aspect of ancestor; IEA electronic annotation

Genes annotated directly (1):
- RASGRP4 (RAS guanyl releasing protein 4): involved in, IBA; IEA

Further genes annotated to more specific terms (17):
AP1G1, CADM1, CD226, CLNK, IL12A, IL12B, IL21, KLRD1, KLRK1, LAMP1, LOC100519314, LOC100523789, LOC106507518, NCR3, PIK3C3, RASGRP1, SLAMF6

GO term: positive regulation of natural killer cell mediated immunity
Any process that activates or increases the frequency, rate, or extent of natural killer cell mediated immunity.
Identifier: GO:0002717
Synonyms: positive regulation of NK cell mediated immunity; up regulation of natural killer cell mediated immunity; up-regulation of natural killer cell mediated immunity; upregulation of natural killer cell mediated immunity
Parent terms: is a positive regulation of lymphocyte mediated immunity; is a regulation of natural killer cell mediated immunity; is a positive regulation of innate immune response
Regulates: positively regulates natural killer cell mediated immunity
Child terms with annotated genes: positive regulation of natural killer cell cytokine production (2); positive regulation of natural killer cell mediated immune response to tumor cell (3); positive regulation of natural killer cell mediated cytotoxicity (16)
